Disease: Senior-Loken syndrome 9
Species: Homo sapiens
Database: Alliance of Genome Resources disease annotations
Description: A Senior-Loken syndrome characterized by early-onset nephronophthisis and pigmentary retinopathy that has material basis in homozygous or compound heterozygous mutation in the TRAF3IP1 gene on chromosome 2q37.
Identifier: DOID:0061283
Synonyms: SLSN9; TRAF3IP1-RELATED CONDITION; TRAF3IP1-RELATED DISORDERS
Parent terms: is a Senior-Loken syndrome
Evidence codes: IAGP association of genotype and phenotype

Associated genes (1):
- IFT54 (intraflagellar transport 54): implicated, IAGP
